Lettuce mosaic virus (strain 0 / French isolate): curated Gene Ontology annotations
Source: UniProt-GOA
Evidence codes: ISS sequence or structural similarity

host cell cytoplasm (cellular component, GO:0030430)
- P31999 (Genome polyprotein): located in, ISS

host cell cytoplasmic vesicle (cellular component, GO:0044161)
- P31999: located in, ISS

host cell nucleus (cellular component, GO:0042025)
- P31999: located in, ISS
